Organism: Homo sapiens
Source: Alliance of Genome Resources disease annotations
Evidence codes: IAGP association of genotype and phenotype; IEA electronic annotation; IEP expression pattern

Associated genes (11):
- NOS3 (nitric oxide synthase 3): implicated, IAGP PMID:23422825; IAGP PMID:20069064
- MUC5AC (mucin 5AC, oligomeric mucus/gel-forming): marker, IEP PMID:21139981
- MMP9 (matrix metallopeptidase 9): implicated, IAGP PMID:17110919; IAGP PMID:21655354; IAGP PMID:23441116
- TFAP2B (transcription factor AP-2 beta): implicated via orthology, IEA based on Tfap2b (Mmu)
- APOE (apolipoprotein E): implicated, IAGP PMID:17706090
- GSTM1 (glutathione S-transferase mu 1): implicated, IAGP PMID:18334963
- CAT (catalase): implicated, IAGP PMID:23961996
- MTHFR (methylenetetrahydrofolate reductase): implicated, IAGP PMID:19936026
- EDN1 (endothelin 1): marker, IEP PMID:21946544
- PRSS56 (serine protease 56): implicated via orthology, IEA based on Prss56 (Mmu)
- HGF (hepatocyte growth factor): implicated, IAGP PMID:23585864

Shown not to apply (2):
- LOXL1 (lysyl oxidase like 1): not implicated, IAGP PMID:18223248
- MMP9 : not implicated, IAGP PMID:23441116

Further genes annotated to more specific terms (4):
ACVR1, ANAPC2, COL18A1, MYRF

Disease: angle-closure glaucoma
A glaucoma characterized by closure of the anterior chamber angle such that aqueous outflow is blocked and the intraocular pressure becomes inappropriately elevated leading to optic nerve damage and visual field loss. Angle-closure glaucoma has symptom progressive peripheral vision loss, decreased vision, and pain, redness, and headache in acute cases. Angle closure glaucoma can be caused by anatomically narrow angle, injury to the trabecular meshwork, and injuries to the anterior chamber, such as neovascularization and uveitis.
Identifier: DOID:13550
Synonyms: ACG - angle-closure glaucoma; angle closure glaucomas; closed-angle glaucoma; Narrow-Angle Glaucoma; Narrow-Angle Glaucomas; narrow cleft glaucoma
Parent terms: is a glaucoma
Child terms with annotated genes: primary angle-closure glaucoma (4)
